Gene list: positive regulation of histone modification
Species: Homo sapiens
Database: Harmonizome dataset GO Biological Process Annotations 2015
Description: Any process that activates or increases the frequency, rate or extent of the covalent alteration of a histone. (Gene Ontology, GO_0031058)
Link: http://amigo.geneontology.org/amigo/term/GO:0031058
Set type: biological process

Genes (60):
NIPBL, KMT2A, RUVBL2, CTR9, RNF40, VEGFA, RTF1, DNMT1, BCL6, H1-5, MTF2, PRKD2, CTBP1, TP53, IL1B, SREBF1, LPIN1, BRCA1, ARID5A, BRD7, RPS6KA5, RPS6KA4, SNAI2, DNMT3B, OGT,
MYB, SKIC8, GCG, NAP1L2, PAXIP1, JDP2, WBP2, PRKD1, TGFB1, SNW1, NOS1, ARRB1, MUC1, EED, PHF19, UBE2N, MAPK3, PAXBP1, PPARGC1A, SART3, MEN1, LIF, CCNB1, CTNNB1, PAF1,
SIRT1, FOXP3, PHF1, CDK9, NCOR1, JARID2, RNF20, PAX7, DMRTC2, ASXL2
